# purine nucleobase biosynthetic process

Organism: Mus musculus
Source: Gene Ontology annotations
Aspect: biological process
Evidence codes: IEA electronic annotation; ISO sequence orthology; ISS sequence or structural similarity

The chemical reactions and pathways resulting in the formation of purine nucleobases, one of the two classes of nitrogen-containing ring compounds found in DNA and RNA, which include adenine and guanine.

Genes annotated directly (4):
- Gart (phosphoribosylglycinamide formyltransferase): involved in, IEA
- Paics (phosphoribosylaminoimidazole carboxylase, phosphoribosylaminoribosylaminoimidazole, succinocarboxamide synthetase): involved in, ISS; IEA; ISO
- Ppat (phosphoribosyl pyrophosphate amidotransferase): involved in, IEA
- Shmt1 (serine hydroxymethyltransferase 1 (soluble)): involved in, IEA; ISO

Further genes annotated to more specific terms (5):
Ada, Aprt, Hprt1, Prps1, Prps1l3

Identifier: GO:0009113
Synonyms: purine base anabolism; purine base biosynthesis; purine base biosynthetic process; purine base formation; purine base synthesis
Parent terms: is a purine nucleobase metabolic process; is a nucleobase biosynthetic process; is a purine-containing compound biosynthetic process
Child terms with annotated genes: purine nucleobase salvage (3); adenine biosynthetic process (2); guanine biosynthetic process (1); hypoxanthine biosynthetic process (4); xanthine biosynthetic process (1)
